microRNA set: GO0043227 membrane bounded organelle
Species: Mus musculus
Database: miEAA, miRWalk GO mature

microRNAs (3):
mmu-miR-30e-5p, mmu-miR-425-5p, mmu-miR-9-5p
